GO term: alpha-aminoacyl-tRNA binding
Species: Rattus norvegicus
Database: Gene Ontology annotations
Description: Binding to an alpha-aminoacyl-tRNA.
Identifier: GO:1904678
Parent terms: is a RNA binding
Aspect: molecular function
Evidence codes: IEA electronic annotation; ISO sequence orthology

Genes annotated directly (4):
- Gtpbp2 (GTP binding protein 2): enables, IEA; ISO
- AABR07064719.2: enables, IEA
- Gtpbp1 (GTP binding protein 1): enables, IEA; ISO
- Nemf (nuclear export mediator factor): enables, ISO
